Organism: Homo sapiens
Source: Harmonizome dataset HPO Gene-Disease Associations
Set type: phenotype
Association: gene-phenotype associations by mapping disease genes to disease phenotypes
Measurement: association by data aggregation

Genes (137):
- ABCC9 (ATP binding cassette subfamily C member 9)
- ABCD4 (ATP binding cassette subfamily D member 4)
- ACTC1 (actin alpha cardiac muscle 1)
- ACTN2 (actinin alpha 2)
- AGA (aspartylglucosaminidase)
- AK2 (adenylate kinase 2)
- AP3B1 (adaptor related protein complex 3 subunit beta 1)
- ATRX (ATRX chromatin remodeler)
- BAG3 (BAG cochaperone 3)
- BLNK (B cell linker)
- BTK (Bruton tyrosine kinase)
- CASP10 (caspase 10)
- CD40 (CD40 molecule)
- CD40LG (CD40 ligand)
- CD79A (CD79a molecule)
- CD79B (CD79b molecule)
- CEBPE (CCAAT enhancer binding protein epsilon)
- CIITA (class II major histocompatibility complex transactivator)
- CRYAB (crystallin alpha B)
- CSRP3 (cysteine and glycine rich protein 3)
- CTC1 (CST telomere replication complex component 1)
- CXCR4 (C-X-C motif chemokine receptor 4)
- CYBA (cytochrome b-245 alpha chain)
- CYBB (cytochrome b-245 beta chain)
- DES (desmin)
- DKC1 (dyskerin pseudouridine synthase 1)
- DMD (dystrophin)
- DNMT3B (DNA methyltransferase 3 beta)
- DOLK (dolichol kinase)
- DSG2 (desmoglein 2)
- EIF2AK3 (eukaryotic translation initiation factor 2 alpha kinase 3)
- ELANE (elastase, neutrophil expressed)
- FANCA (FA complementation group A)
- FANCC (FA complementation group C)
- FANCD2 (FA complementation group D2)
- FANCE (FA complementation group E)
- FANCG (FA complementation group G)
- FAS (Fas cell surface death receptor)
- FASLG (Fas ligand)
- FBXL4 (F-box and leucine rich repeat protein 4)
- FHL2 (four and a half LIM domains 2)
- FKTN (fukutin)
- FMO3 (flavin containing dimethylaniline monoxygenase 3)
- FTCD (formimidoyltransferase cyclodeaminase)
- G6PC3 (glucose-6-phosphatase catalytic subunit 3)
- GATA1 (GATA binding protein 1)
- GATA2 (GATA binding protein 2)
- GATAD1 (GATA zinc finger domain containing 1)
- GFI1 (growth factor independent 1 transcriptional repressor)
- GPI (glucose-6-phosphate isomerase)
- GSS (glutathione synthetase)
- HAX1 (HCLS1 associated protein X-1)
- HLA-B (major histocompatibility complex, class I, B)
- ICOS (inducible T cell costimulator)
- IGHM (immunoglobulin heavy constant mu)
- IGLL1 (immunoglobulin lambda like polypeptide 1)
- IRAK4 (interleukin 1 receptor associated kinase 4)
- JAGN1 (jagunal vesicle mediated transporter 1)
- LAMA4 (laminin subunit alpha 4)
- LAMTOR2 (late endosomal/lysosomal adaptor, MAPK and MTOR activator 2)
- LBR (lamin B receptor)
- LDB3 (LIM domain binding 3)
- LIG4 (DNA ligase 4)
- LMBRD1 (LMBR1 domain containing 1)
- LRRC8A (leucine rich repeat containing 8 VRAC subunit A)
- LYST (lysosomal trafficking regulator)
- MMAA (metabolism of cobalamin associated A)
- MMAB (metabolism of cobalamin associated B)
- MMACHC (metabolism of cobalamin associated C)
- MMUT (methylmalonyl-CoA mutase)
- MYBPC3 (myosin binding protein C3)
- MYD88 (MYD88 innate immune signal transduction adaptor)
- MYH6 (myosin heavy chain 6)
- MYH7 (myosin heavy chain 7)
- MYH9 (myosin heavy chain 9)
- MYPN (myopalladin)
- NCF1 (neutrophil cytosolic factor 1)
- NCF2 (neutrophil cytosolic factor 2)
- NCF4 (neutrophil cytosolic factor 4)
- NEXN (nexilin F-actin binding protein)
- NHP2 (NHP2 ribonucleoprotein)
- NOP10 (NOP10 ribonucleoprotein)
- NSUN2 (NOP2/Sun RNA methyltransferase 2)
- PCCA (propionyl-CoA carboxylase subunit alpha)
- PCCB (propionyl-CoA carboxylase subunit beta)
- PGM3 (phosphoglucomutase 3)
- PIK3R1 (phosphoinositide-3-kinase regulatory subunit 1)
- PLN (phospholamban)
- PNP (purine nucleoside phosphorylase)
- PRDM16 (PR/SET domain 16)
- PSEN1 (presenilin 1)
- PSEN2 (presenilin 2)
- RAB27A (RAB27A, member RAS oncogene family)
- RAC2 (Rac family small GTPase 2)
- RAF1 (Raf-1 proto-oncogene, serine/threonine kinase)
- RAG1 (recombination activating 1)
- RBM20 (RNA binding motif protein 20)
- RECQL4 (RecQ like helicase 4)
- RFX5 (regulatory factor X5)
- RFXANK (regulatory factor X associated ankyrin containing protein)
- RFXAP (regulatory factor X associated protein)
- RMRP (RNA component of mitochondrial RNA processing endoribonuclease)
- RPS19 (ribosomal protein S19)
- RTEL1 (regulator of telomere elongation helicase 1)
- SBDS (SBDS ribosome maturation factor)
- SCN5A (sodium voltage-gated channel alpha subunit 5)
- SDHA (succinate dehydrogenase complex flavoprotein subunit A)
- SGCD (sarcoglycan delta)
- SLC35A1 (solute carrier family 35 member A1)
- SLC35C1 (solute carrier family 35 member C1)
- SLC37A4 (solute carrier family 37 member 4)
- SLC46A1 (solute carrier family 46 member 1)
- SMARCAL1 (SNF2 related chromatin remodeling annealing helicase 1)
- STK4 (serine/threonine kinase 4)
- STX11 (syntaxin 11)
- TAFAZZIN (tafazzin, phospholipid-lysophospholipid transacylase)
- TCAP (titin-cap)
- TCF3 (transcription factor 3)
- TCN2 (transcobalamin 2)
- TERC (telomerase RNA component)
- TERT (telomerase reverse transcriptase)
- TINF2 (TERF1 interacting nuclear factor 2)
- TMPO (thymopoietin)
- TNNC1 (troponin C1, slow skeletal and cardiac type)
- TNNI3 (troponin I3, cardiac type)
- TNNT2 (troponin T2, cardiac type)
- TPM1 (tropomyosin 1)
- TTN (titin)
- TXNRD2 (thioredoxin reductase 2)
- USB1 (U6 snRNA biogenesis phosphodiesterase 1)
- VCL (vinculin)
- VPS13B (vacuolar protein sorting 13 homolog B)
- VPS45 (vacuolar protein sorting 45 homolog)
- WAS (WASP actin nucleation promoting factor)
- WIPF1 (WAS/WASL interacting protein family member 1)
- WRAP53 (WD repeat containing antisense to TP53)
- ZBTB24 (zinc finger and BTB domain containing 24)

Set: abnormality of neutrophils
A neutrophil abnormality. (Human Phenotype Ontology, HP_0001874)
Link: http://compbio.charite.de/hpoweb/showterm?id=HP:0001874
